stage S1 oocyte
Drosophila melanogaster, FlyBase phenotype annotations (phenotypic class, or the anatomical structure affected)

Oocyte during stage 1 of oogenesis. It is found at the posterior end of the newly-formed egg chamber in region 3 of the germarium (Reichmann and Ephrussi, 2001) and is a similar size to the nurse cells (Mahowald and Kambysellis, 1980).

Identifier: FBbt:00005261
Parent terms: is a oocyte; part of germarium region 3

Genes whose perturbation gives this phenotype (4):
- hdm (hold'em): hdm<g7> (increased number) PMID:20711363
- ord (orientation disruptor): ord<10> (increased number) PMID:20711363
- spn-B (spindle B): spn-B<BU> (increased number) PMID:20711363
- c(2)M (crossover suppressor on 2 of Manheim): c(2)M<EP2115> (increased number) PMID:20711363
